# MEIS3 (Meis homeobox 3)

Organism: Homo sapiens
Source: ChEA3 tissue library, all tissues
Content: genes co-expressed with the factor in samples of this tissue

Co-expressed genes (300):
NLGN2, CELF3, GDI1, CACNG7, KCNQ2, ADGRB2, KIF3C, CLIP3, B4GALNT4, APLP1, SLC22A17, PCBP4, NYAP1, MAPK8IP1, BRSK1, SEPTIN3, RBFOX2, DPYSL4, ARHGAP33, CTNNA2, PDZD4, PALM, DPYSL5, MEGF8, CADM4,
CTXN1, RIMS3, BRSK2, KIF1A, LMTK3, PTPRS, SV2A, OLFM2, CRMP1, MAPT, SCAMP5, ATCAY, CHD5, PRRT2, FAM171A2, DLG4, ADGRL1, SHC2, NFASC, PSD, NACAD, CDK5R2, PTMS, B3GAT1, MAST1,
REEP2, RAB3A, MGAT5B, TMEM59L, RTL8C, NSG2, NRXN2, GPSM1, PRR36, DIRAS1, FAM131B, MAGED4B, LRRC4B, GNAO1, SAMD14, STMN3, KLC1, MAP2, PTOV1, DBN1, PPFIA3, C14orf132, HPCA, IGLON5, GPC2,
ARNT2, SEZ6L2, APBB1, DTX3, TAGLN3, CTIF, KIF5C, MAP6, SYT11, NCAM1, APBA2, PCSK1N, OLFM1, SYP, CELSR2, RUNDC3A, TUBB2B, ABCG4, CNTFR, CALY, NPTXR, TTC9B, ELAVL3, CA11, MAPK8IP2,
SULT1E1, DPYSL3, PIANP, TUBB3, NCS1, SBK1, ANKRD13B, VANGL2, ENO2, GRIK5, LLGL1, MARCKSL1, SLC8A2, CBARP, EVI5L, TUBB2A, SEPTIN5, SRCIN1, RAB6B, JPH4, CAMK2N1, DCHS1, DNM1, ITSN1, KIF1B,
CADM3, CALM3, L1CAM, DLGAP3, CERS1, FXYD6, FBXL16, MAP1A, ASPNAT, SYT5, ATP1A3, CELF5, FAM163B, CTNND2, KCNJ4, KIF5A, GALNT17, GPRIN1, DCLK2, SRRM3, CCDC136, MYT1, THY1, RGMA, SYNGAP1,
TUBA1A, LY6H, MAPRE3, MPP2, JPH3, RUFY3, APC2, BASP1, CDK5R1, CAMKV, SMARCD3, EPB41L1, CNIH2, PLPPR2, RP5-1187M17.10, KCNF1, CSNK1E, STXBP1, ARHGEF25, PNMA8B, CLIP2, TAFA5, FEZ1, C2CD4C, LINGO1,
CELSR3, PODXL2, FAM168A, TMEM151B, RUSC2, TTBK1, SULT4A1, KLC2, FAM219A, CEND1, MAGED1, SYN1, ZNF358, DCLK1, NMNAT2, NDRG4, CASTOR3P, RCOR2, ZNF428, UCHL1, PIP5K1C, ARHGEF4, KALRN, DCTN1, SCN3B,
STMN4, MAP3K10, ADAMTS7, KCTD17, GAP43, SLC17A7, NREP, ATN1, PLPPR3, UNC13A, INA, SPTBN4, AGAP1, DYNLL2, DUSP8, BSN, RP3-403A15.5, GABBR1, SCD5, STMN2, CNTNAP1, TMEM179, NUMBL, CABP1, UNC5A,
NISCH, YJEFN3, CACNA1H, STX1B, CACNB3, SCRN1, SPTAN1, NCDN, RTN1, KNDC1, GNB1, ENC1, NPDC1, MATCAP1, LRP3, PCGF2, PRKAR1B, TTC3, HCN2, ST8SIA2, SNPH, CASKIN1, BMERB1, SLIT1, PRRC2B,
MAP1LC3A, STX1A, CHN1, PTK7, TNPO2, NGRN, B4GAT1, SLC25A23, PTPN5, ATP6V0E2, SGSM2, MAGED4, PNMA8A, DDR1, PPP2R5B, TMEM151A, TUBG2, HPCAL4, SNAP91, ASPHD1, STOX2, SNCB, SHC3, GPC1, DYNC1LI2,
CDC42BPB, IGFBP2, CPT1C, GRM2, TMEM35A, PLXNA1, IGSF21, TMEM132A, ACAP3, CHRM1, PAFAH1B1, SLC25A22, NDFIP1, GNG3, NRCAM, ZSCAN18, HDAC11, GGT7, ACTR1A, DPF1, POU3F3, NEO1, MAPK11, NFATC4, P3H3
